# GOBP_NEGATIVE_REGULATION_OF_ADENYLATE_CYCLASE_ACTIVATING_ADRENERGIC_RECEPTOR_SIGNALING_PATHWAY

Organism: Mus musculus
Source: MSigDB 2026.2.Mm, GO biological process

negative regulation of adenylate cyclase-activating adrenergic receptor signaling pathway

Members (5):
Arrdc3, Atp2b4, Crtc3, Gnai2, Pde4b

Exact source: GO:0071878
